microRNA set: mmu04930 Type II diabetes mellitus
Species: Mus musculus
Database: miEAA, miRWalk Pathways mature

microRNAs (33):
mmu-mir-100, mmu-let-7b-5p, mmu-miR-324-3p, mmu-miR-541-5p, mmu-mir-29a, mmu-miR-124-3p, mmu-miR-298-5p, mmu-miR-181b-5p, mmu-miR-758-3p, mmu-miR-145a-5p, mmu-miR-351-5p, mmu-miR-425-5p, mmu-miR-223-3p, mmu-miR-483-5p, mmu-miR-19b-3p, mmu-miR-362-5p, mmu-miR-126a-3p, mmu-miR-9-5p, mmu-miR-26a-5p, mmu-miR-149-5p, mmu-miR-15a-5p, mmu-miR-143-3p, mmu-miR-340-5p, mmu-miR-181a-5p, mmu-miR-122-5p,
mmu-miR-136-5p, mmu-miR-125b-5p, mmu-miR-34b-5p, mmu-miR-190a-5p, mmu-mir-483, mmu-miR-7b-5p, mmu-miR-297a-5p, mmu-miR-155-5p
